GO term: GTP biosynthetic process
Species: Mus musculus
Database: Gene Ontology annotations
Description: The chemical reactions and pathways resulting in the formation of GTP, guanosine triphosphate.
Identifier: GO:0006183
Synonyms: GTP anabolism; GTP biosynthesis; GTP formation; GTP synthesis
Parent terms: is a nucleoside triphosphate biosynthetic process; is a purine ribonucleotide biosynthetic process; is a purine ribonucleoside triphosphate biosynthetic process; is a GTP metabolic process
Aspect: biological process
Evidence codes: IBA biological aspect of ancestor; IDA direct assay; IEA electronic annotation; IMP mutant phenotype; ISO sequence orthology; ISS sequence or structural similarity

Genes annotated directly (5):
- Pnp (purine-nucleoside phosphorylase): acts upstream of or within, IMP (occurs in immature alpha-beta T cell) PMID:10859343
- Nme1 (NME/NM23 nucleoside diphosphate kinase 1): involved in, IEA; ISO
- Impdh2 (inosine monophosphate dehydrogenase 2): involved in, ISS; IBA; IEA; ISO
- Impdh1 (inosine monophosphate dehydrogenase 1): involved in, IBA
- Nme2 (NME/NM23 nucleoside diphosphate kinase 2): involved in, IDA PMID:1325378; IEA

Genes annotated directly: involved in, IEA (6):
- Nme3 (NME/NM23 nucleoside diphosphate kinase 3)
- Nme4 (NME/NM23 nucleoside diphosphate kinase 4)
- Nme5 (NME/NM23 family member 5)
- Nme6 (NME/NM23 nucleoside diphosphate kinase 6)
- Nme7 (NME/NM23 family member 7)
- Nme9 (NME/NM23 family member 9)
